GO term: negative regulation of glial cell migration
Species: Rattus norvegicus
Database: Gene Ontology annotations
Description: Any process that stops, prevents or reduces the frequency, rate or extent of glial cell migration.
Identifier: GO:1903976
Synonyms: down regulation of glia cell migration; down regulation of glial cell migration; down-regulation of glia cell migration; down-regulation of glial cell migration; downregulation of glia cell migration; downregulation of glial cell migration
Parent terms: is a negative regulation of cell migration; is a regulation of glial cell migration
Regulates: negatively regulates glial cell migration
Child terms with annotated genes: negative regulation of cell motility involved in cerebral cortex radial glia guided migration (1); negative regulation of Schwann cell migration (3); negative regulation of microglial cell migration (2)
Aspect: biological process
Evidence codes: IMP mutant phenotype; ISO sequence orthology

Genes annotated directly (2):
- Atp1b2 (ATPase Na+/K+ transporting subunit beta 2): involved in, ISO
- Idh2 (isocitrate dehydrogenase (NADP(+)) 2): involved in, IMP PMID:22105553

Further genes annotated to more specific terms (6):
- Fas (Fas cell surface death receptor)
- Mir182 (microRNA 182)
- Stap1 (signal transducing adaptor family member 1)
- Bmerb1 (bMERB domain containing 1)
- Cers2 (ceramide synthase 2)
- Ptger2 (prostaglandin E receptor 2)
